SEMA6A (Homo sapiens): relations recorded in curated interaction databases

SEMA6A interacts with ADAM30 (IntAct/BioGRID) [PMID 28514442]; BAGE2 (BioGRID) [PMID 33961781]; C11orf52 (BioGRID) [PMID 34079125]; C1QTNF7 (BioGRID) [PMID 33961781]; C1orf54 (BioGRID) [PMID 33961781]; CAV1 (BioGRID) [PMID 34079125]; CAVIN1 (IntAct/BioGRID) [PMID 30021884]; CHMP4B (BioGRID) [PMID 31586073]; CLEC12B (BioGRID) [PMID 33961781]; CST9L (BioGRID) [PMID 33961781]; DNAJC25 (BioGRID) [PMID 33957083]; DNAJC5 (BioGRID) [PMID 33957083]; DPP4 (BioGRID) [PMID 34709727]; EDDM3B (BioGRID) [PMID 33961781]; EVL (BioGRID) [PMID 10993894]; FBXO2 (BioGRID) [PMID 33961781]; GALNT10 (BioGRID) [PMID 33961781]; HFE (BioGRID) [PMID 33961781]; HLA-DRA (BioGRID) [PMID 33961781]; HNRNPL (BioGRID) [PMID 28611215]; HSCB (IntAct/BioGRID) [PMID 28380382]; IFITM3 (BioGRID) [PMID 34709727]; INSL5 (IntAct/BioGRID) [PMID 28514442, 33961781]; ITM2B (IntAct/BioGRID) [PMID 26186194, 28514442, 33961781]; ITSN2 (IntAct/BioGRID/HPRD) [PMID 12421765].
SEMA6A interacts with KLRC1 (BioGRID) [PMID 33961781]; KRAS (BioGRID) [PMID 34079125]; MKRN2 (BioGRID) [PMID 32460013]; MPPE1 (IntAct/BioGRID) [PMID 28514442, 33961781]; MSMB (BioGRID) [PMID 33961781]; NCK1 (BioGRID) [PMID 33961781]; NCK2 (IntAct/BioGRID) [PMID 26186194, 28514442, 33961781]; NRAS (BioGRID) [PMID 30639242]; ONECUT1 (BIND) [PMID 14988562]; PCDHGA5 (IntAct/BioGRID) [PMID 28514442, 33961781]; PRSS21 (HPRD) [PMID 10993894]; PTCH1 (IntAct/BioGRID) [PMID 26186194, 28514442, 33961781]; RHOH (BioGRID) [PMID 31871319]; RHOQ (BioGRID) [PMID 31871319]; RLN1 (BioGRID) [PMID 33961781]; SCGB1C1 (BioGRID) [PMID 33961781]; SCGB2A2 (BioGRID) [PMID 33961781]; SEC62 (BioGRID) [PMID 32788342]; SH3RF1 (IntAct/BioGRID/HPRD) [PMID 12421765]; SLC3A2 (BioGRID) [PMID 33961781]; SMAD2 (IntAct) [PMID 20195357]; SORBS1 (IntAct/BioGRID/HPRD) [PMID 12421765]; SORBS2 (IntAct/BioGRID/HPRD) [PMID 12421765]; ST14 (BioGRID) [PMID 33961781]; STX4 (BioGRID) [PMID 34079125].
SEMA6A interacts with STX7 (BioGRID) [PMID 34079125]; TMEM169 (BioGRID) [PMID 33961781]; TMEM17 (IntAct/BioGRID) [PMID 26638075]; TMEM216 (IntAct/BioGRID) [PMID 26638075]; TMPRSS11B (BioGRID) [PMID 34709727]; TMPRSS4 (BioGRID) [PMID 34709727]; UBE2I (BioGRID) [PMID 15561718].